RNA ligase (GTP) activity
Caenorhabditis elegans, Gene Ontology annotations

Catalysis of the joining of an RNA with 3'-phosphate or 2',3'-cyclic-phosphate ends to an RNA with 5'-hydroxy ends according to either (i) a 3'-end 3'-phospho-ribonucleotide-RNA + a 5'-end dephospho-ribonucleoside-RNA + GTP = a ribonucleotidyl-ribonucleotide-RNA + diphosphate + GMP; or (ii) a 3'-end 2',3'-cyclophospho-ribonucleotide-RNA + a 5'-end dephospho-ribonucleoside-RNA + GTP + H2O = a ribonucleotidyl-ribonucleotide-RNA + diphosphate + GMP + H+.

Identifier: GO:0170057
Synonyms: 3'-phosphate/5'-hydroxy nucleic acid ligase activity
Parent terms: is a RNA ligase activity
Aspect: molecular function
Evidence codes: EXP inferred from experiment; IBA biological aspect of ancestor; IEA electronic annotation; IMP mutant phenotype

Genes annotated directly (1):
- rtcb-1 (RNA-splicing ligase RtcB homolog): enables, IMP PMID:25366321; EXP PMID:25429148; IEA; IBA
